Organism: Rattus norvegicus
Source: Alliance of Genome Resources disease annotations
Evidence codes: IEA electronic annotation

Associated genes (1):
- Traf3ip2 (Traf3 interacting protein 2): implicated via orthology, IEA based on TRAF3IP2 (Hsa)

Disease: psoriasis 13
A psoriasis that has material basis in variation in the TRAF3IP2 gene on chromosome 6q21.
Identifier: DOID:0111287
Synonyms: psoriasis 13, susceptibility to; Psoriasis Susceptibility 13; PSORS13
Parent terms: is a psoriasis
